GO term: RNA polymerase I core promoter sequence-specific DNA binding
Species: Nakaseomyces glabratus CBS 138
Database: Gene Ontology annotations
Description: Binding to a regulatory region composed of the transcription start site and binding sites for transcription factors of the RNA polymerase I transcription machinery. This site is often referred to as the CORE element. In mammalian cells, the CORE element functions in conjunction with the Upstream Control Element (UCE), while in fungi, protozoa, and plants, the CORE element functions without a UCE.
Identifier: GO:0001164
Synonyms: RNA polymerase I CORE element sequence-specific DNA binding
Parent terms: is a core promoter sequence-specific DNA binding; is a RNA polymerase I transcription regulatory region sequence-specific DNA binding
Aspect: molecular function
Evidence codes: IEA electronic annotation

Genes annotated directly (1):
- CAGL0J11792g: enables, IEA
